GAD Gene-Disease Associations
Organism: Homo sapiens
Source: Harmonizome
Gene-disease associations curated from genetic association studies

osseointegrated implant failure: MMP1
  disease cluster belonging to disease group other (Genetic Association Database)
hypertriglyceridemia; liver cirrhosis, alcoholic: APOE
  disease cluster belonging to disease group metabolic (Genetic Association Database)
lupus erythematosus, systemic; thrombosis: F2, F5
  disease cluster belonging to disease group immune (Genetic Association Database)
hypercalciuria; kidney calculi; recurrence: CASR
  disease cluster belonging to disease group metabolic (Genetic Association Database)
hyperparathyroidism, primary; pancreatitis: CFTR, PRSS1, SPINK1
  disease cluster belonging to disease group metabolic (Genetic Association Database)
aids dementia complex; aids related dementia complex: APOE, IL1B, IL1RN, TNF
  disease cluster belonging to disease group neurological (Genetic Association Database)
glucose tolerance; lipids; atherosclerosis, generalized: APOC3, USF1
  disease cluster belonging to disease group metabolic (Genetic Association Database)
asbestosis: GSTM1, GSTP1, GSTT1, SERPINA1
  A pneumoconiosis caused by inhalation and retention of asbestos fibers. (Human Disease Ontology, DOID_10320)
respiratory syncytial virus disease: IL4
  disease cluster belonging to disease group infection (Genetic Association Database)
early-onset periodontitis: HLA-DQB1
  disease cluster belonging to disease group immune (Genetic Association Database)
respiratory papillomatosis, juvenile-onset; recurrent: HLA-DQA1, HLA-DQB1
  disease cluster belonging to disease group infection (Genetic Association Database)
critical illness; systemic inflam response synd; systemic inflammatory response syndrome: TLR4
  disease cluster belonging to disease group immune (Genetic Association Database)
dyslipidemias; hiv infections; hiv-associated lipodystrophy syndrome: APOC3
  disease cluster belonging to disease group metabolic (Genetic Association Database)
hepatitis, viral, human; liver failure, acute: IL10, LTA, TNF
  disease cluster belonging to disease group unknown (Genetic Association Database)
alzheimer disease; dementia;: CHMP2B, GRN, MAPT
  disease cluster belonging to disease group neurological (Genetic Association Database)
adenocarcinoma, follicular; adenoma; carcinoma, papillary; thyroid diseases; thyroid neoplasm; thyroid neoplasms: TP53
  disease cluster belonging to disease group cancer (Genetic Association Database)
adrenal gland neoplasms; adrenal neoplasm; carney complex; neoplasms, testis; sertoli cell tumor; testicular neoplasms: PDE11A
  disease cluster belonging to disease group cancer (Genetic Association Database)
insulin resistance; free fatty acid: PPARG
  disease cluster belonging to disease group metabolic (Genetic Association Database)
multiple epiphyseal dysplasia: MATN3, MB
  An osteochondrodysplasia that has_material_basis_in defective cartilage mineralization into bone which results_in irregular ossification centers of the located_in hip or located_in knee. The disease has_symptom fatigue, has_symptom joint pain. (Human Disease Ontology, DOID_12721)
juvenile hemochromatosis: HFE, TFR2
  Hemochromatosis type 2 (juvenile) is the early-onset and most severe form of rare hereditary hemochromatosis (HH; see this term), a group of diseases characterized by excessive tissue iron deposition of genetic origin. (Orphanet Rare Disease Ontology, Orphanet_79230)
blood pressure; hyperlipidemia, familial combined: ADD1
  disease cluster belonging to disease group cardiovascular (Genetic Association Database)
asthma; dermatitis, atopic; eczema; hypersensitivity, immediate; respiratory sounds: FLG
  disease cluster belonging to disease group immune (Genetic Association Database)
primary bone lymphomas.: BCL6
  disease cluster belonging to disease group other (Genetic Association Database)
coronary artery disease; thrombosis: F7
  disease cluster belonging to disease group cardiovascular (Genetic Association Database)
cadaver; prostatic hyperplasia: AR, CYP17A1, CYP19A1, SRD5A2
  disease cluster belonging to disease group unknown (Genetic Association Database)
leukoplakia; mouth neoplasms: CYP1A1, GSTM1, GSTT1, MDM2, TP53, TP73
  disease cluster belonging to disease group cancer (Genetic Association Database)
crohn disease; crohn's disease; melanoma; skin neoplasms: NOD2
  disease cluster belonging to disease group immune (Genetic Association Database)
drug eruptions; drug hypersensitivity; epilepsy; stevens-johnson syndrome: HLA-B
  disease cluster belonging to disease group unknown (Genetic Association Database)
enterovirus infections: HLA-A, HLA-DRA, HLA-DRB1
carcinoma, basal cell; carcinoma, squamous cell; postoperative complications; skin basal cell carcinoma; skin neoplasms; squamous cell carcinoma: GSTM1, GSTP1, GSTT1, XK
  disease cluster belonging to disease group cancer (Genetic Association Database)
